Organism: Candida albicans SC5314
Source: Gene Ontology annotations
Aspect: biological process
Evidence codes: IDA direct assay; IMP mutant phenotype

Genes annotated directly (1):
- PRA1 (Pra1p): acts upstream of or within, IDA PMID:17277107; IMP PMID:17277107

GO term: leukocyte cell-cell adhesion
The attachment of a leukocyte to another cell via adhesion molecules.
Identifier: GO:0007159
Synonyms: leukocyte adhesion; leukocyte cell adhesion
Parent terms: is a cell-cell adhesion
